GO term: CDP-choline pathway
Species: Schizosaccharomyces pombe
Database: Gene Ontology annotations
Description: The phosphatidylcholine biosynthetic process that begins with the phosphorylation of choline and ends with the combination of CDP-choline with diacylglycerol to form phosphatidylcholine.
Identifier: GO:0006657
Synonyms: Kennedy pathway; phosphatidylcholine biosynthesis from choline
Parent terms: is a phosphatidylcholine biosynthetic process
Aspect: biological process
Evidence codes: IEA electronic annotation; ISO sequence orthology; NAS non-traceable author statement

Genes annotated directly (2):
- pcy1 (cholinephosphate cytidylyltransferase): involved in, IEA; ISO
- eki1 (choline kinase): involved in, NAS
